Organism: Homo sapiens
Source: Harmonizome dataset GO Biological Process Annotations 2023
Set type: biological process
Association: gene-biological process associations from curated gene annotations
Measurement: association by literature curation

Genes (33):
APOO, APOOL, BAD, BAK1, BCL2, BCL2L1, BNIP3, CHCHD3, CHCHD6, CIBAR1, DNAJC11, GHITM, HSPA9, IMMT, LETM1, MAIP1, MFN2, MICOS10, MICOS13, MTX1, MTX2, MTX3, OPA1, PMAIP1, PPIF,
SAMM50, SLC25A31, SLC25A4, SLC25A5, SPG7, TAFAZZIN, TIMM50, TMEM11

Set: mitochondrial membrane organization
A process that is carried out at the cellular level which results in the assembly, arrangement of constituent parts, or disassembly of a mitochondrial membrane, either of the lipid bilayer surrounding a mitochondrion. (Gene Ontology, GO_0007006)
Link: http://amigo.geneontology.org/amigo/term/GO_0007006
